Interleukin 10 receptor (IL10RB)
Therapeutic Target Database, literature-reported target

Gene: IL10RB
Synonyms: Interleukin-10 receptor subunit beta; Interleukin-10 receptor subunit 2; IL-10RB; IL-10R2; IL-10R subunit beta; IL-10R subunit 2; IL-10 receptor subunit beta; D21S66; D21S58; Cytokine receptor family 2 member 4; Cytokine receptor class-II member 4; CRFB4; CRF2-4; CDw210b
Class: Cytokine receptor
Function: The IFNLR1/IL10RB dimer is a receptor for the cytokine ligands IFNL2 and IFNL3 and mediates their antiviral activity. The ligand/receptor complex stimulate the activation of the JAK/STAT signaling pathway leading to the expression of IFN-stimulated genes (ISG), which contribute to the antiviral state. Shared cell surface receptor required for the activation of five class 2 cytokines: IL10, IL22, IL26, IL28, and IFNL1.

Drugs by highest clinical status
Investigative: VT-310 (modulator); XT-101 (modulator); EG-10 (modulator)
